paracellular tight junction channel activity
Rattus norvegicus, Gene Ontology annotations

Enables size- and charge-selective transport of solutes through a tight junction barrier paracellularly, across the epithelium.

Identifier: GO:0160187
Synonyms: claudin pore
Parent terms: is a transporter activity
Aspect: molecular function
Evidence codes: IBA biological aspect of ancestor; IEA electronic annotation; ISO sequence orthology; ISS sequence or structural similarity

Genes annotated directly (5):
- Cldn10 (claudin 10): enables, IBA; ISO
- Cldn15 (claudin 15): enables, ISS; IBA; IEA; ISO
- Cldn16 (claudin 16): enables, IBA; ISO
- Cldn19 (claudin 19): enables, ISS; IBA; IEA; ISO
- Cldn2 (claudin 2): enables, ISO
